# Swr1 complex

Organism: Schizosaccharomyces pombe
Source: Gene Ontology annotations
Aspect: cellular component
Evidence codes: IBA biological aspect of ancestor; IDA direct assay; IEA electronic annotation; ISS sequence or structural similarity

A multisubunit protein complex that is involved in chromatin remodeling. It is required for the incorporation of the histone variant H2AZ into chromatin. In S. cerevisiae, the complex contains Swr1p, a Swi2/Snf2-related ATPase, and 12 additional subunits.

Genes annotated directly (16):
- bdf1 (Swr1 complex bromodomain subunit Bdf1): part of, IDA PMID:19040720; ISS
- rvb2 (chaperone, AAA family ATPase Rvb2): part of, IDA PMID:19915592; IBA; ISS; IEA
- swc3 (Swr1 complex histone chaperone module subunit Swc3): part of, IDA PMID:19040720; IDA PMID:19915592; ISS
- msc1 (Swr1 complex histone demethylase subunit Msc1): part of, IDA PMID:19040720; IDA PMID:19915592; ISS
- rvb1 (chaperone, AAA family ATPase Rvb1): part of, IDA PMID:19915592; IBA; ISS; IEA
- swc5 (Swr1 complex subunit Swc5): part of, IDA PMID:19040720; IDA PMID:19915592; ISS
- swc2 (Swr1 complex histone chaperone module subunit Swc2): part of, IDA PMID:19040720; IDA PMID:19915592; IBA; ISS
- act1 (actin): part of, IDA PMID:19040720; IDA PMID:19915592; ISS
- swc4 (Swr1 complex/NuA4 histone acetyltransferase complex subunit Swc4): part of, IDA PMID:19040720; IDA PMID:19915592; IBA; ISS
- vps71 (Swr1 complex histone chaperone module subunit Vps71): part of, IDA PMID:19040720; IDA PMID:19915592; IBA; ISS
- arp6 (Swr1 actin-like protein Arp6): part of, IDA PMID:19040720; IDA PMID:19915592; IBA; ISS
- tra2 (phosphatidylinositol kinase-like protein Tra2): part of, IDA PMID:19915592; ISS
- alp5 (chromatin-remodeling complex subunit Arp4): part of, IDA PMID:19040720; IDA PMID:19915592; ISS; IEA
- yaf9 (NuA4 and Swr1 complex YEATS family subunit Yaf9): part of, IDA PMID:19040720; IDA PMID:19915592; IBA; ISS
- swr1 (Swr1 complex histone chaperone module subunit, SNF2 family ATP-dependent chromatin remodeller Swr1): part of, IDA PMID:19040720; IDA PMID:19915592; IBA; ISS
- mst1 (histone acetyltransferase, KAT5 family Mst1): part of, IDA PMID:19915592

Identifier: GO:0000812
Synonyms: SWR-C
Parent terms: is a histone deacetylase complex; is a INO80-type complex; part of nuclear chromosome
